microRNA family: miR-291-3p/294-3p/295-3p/302-3p
Species: Mus musculus
Database: TargetScan Mouse
Method: predicted from conserved seed matches in 3' UTRs; 8mer sites are usually the strongest, then 7mer-m8 and 7mer-A1

Predicted targets whose best site is 3comp (1):
- Fmr1 (fragile X messenger ribonucleoprotein 1)

Predicted targets whose best site is 7mer-1a (82):
- Abhd3 (abhydrolase domain containing 3)
- Acvr1 (activin A receptor, type 1)
- Ago1 (argonaute RISC catalytic subunit 1)
- Arhgap24 (Rho GTPase activating protein 24)
- Arhgap29 (Rho GTPase activating protein 29)
- Arx (aristaless related homeobox)
- Asxl2 (ASXL transcriptional regulator 2)
- Aven (apoptosis, caspase activation inhibitor)
- Blcap (bladder cancer associated protein)
- Caprin2 (caprin family member 2)
- Ccdc88a (coiled coil domain containing 88A)
- Cdh6 (cadherin 6)
- Cdk2 (cyclin dependent kinase 2)
- Cpeb1 (cytoplasmic polyadenylation element binding protein 1)
- Cpeb2 (cytoplasmic polyadenylation element binding protein 2)
- Csnk1a1 (casein kinase 1, alpha 1)
- Csrp2 (cysteine and glycine-rich protein 2)
- Dkk1 (dickkopf WNT signaling pathway inhibitor 1)
- Dmrt1 (doublesex and mab-3 related transcription factor 1)
- Eif5 (eukaryotic translation initiation factor 5)
- Erbb4 (erb-b2 receptor tyrosine kinase 4)
- Fgf15 (fibroblast growth factor 15)
- Fgf9 (fibroblast growth factor 9)
- Filip1l (filamin A interacting protein 1-like)
- Foxf2 (forkhead box F2)
- Foxj3 (forkhead box J3)
- Fzd6 (frizzled class receptor 6)
- Gmpr (guanosine monophosphate reductase)
- Guf1 (GUF1 homolog, GTPase)
- Haus6 (HAUS augmin-like complex, subunit 6)
- Hhip (Hedgehog-interacting protein)
- Hivep2 (human immunodeficiency virus type I enhancer binding protein 2)
- Itgb4 (integrin beta 4)
- Kat6a (K(lysine) acetyltransferase 6A)
- Kbtbd2 (kelch repeat and BTB (POZ) domain containing 2)
- Kcna1 (potassium voltage-gated channel, shaker-related subfamily, member 1)
- Kcnd2 (potassium voltage-gated channel, Shal-related family, member 2)
- Kdm1b (lysine (K)-specific demethylase 1B)
- Kdm2a (lysine (K)-specific demethylase 2A)
- Lclat1 (lysocardiolipin acyltransferase 1)
- Lmx1a (LIM homeobox transcription factor 1 alpha)
- Lrrc4c (leucine rich repeat containing 4C)
- Map1b (microtubule-associated protein 1B)
- Mbnl1 (muscleblind like splicing regulator 1)
- Mbnl3 (muscleblind like splicing factor 3)
- Mef2a (myocyte enhancer factor 2A)
- Miga2 (mitoguardin 2)
- Mtmr4 (myotubularin related protein 4)
- Mybl1 (Myb proto-oncogene like 1)
- Myocd (myocardin)
- Nr2f2 (nuclear receptor subfamily 2, group F, member 2)
- Pde3a (phosphodiesterase 3A, cGMP inhibited)
- Ppwd1 (peptidylprolyl isomerase domain and WD repeat containing 1)
- Ptpn9 (protein tyrosine phosphatase, non-receptor type 9)
- Rab5c (RAB5C, member RAS oncogene family)
- Rbbp6 (retinoblastoma binding protein 6, ubiquitin ligase)
- Rbm33 (RNA binding motif protein 33)
- Reck (reversion-inducing-cysteine-rich protein with kazal motifs)
- Rnf216 (ring finger protein 216)
- Rorb (RAR-related orphan receptor beta)
- Rtn1 (reticulon 1)
- Sash1 (SAM and SH3 domain containing 1)
- Skida1 (SKI/DACH domain containing 1)
- Slain1 (SLAIN motif family, member 1)
- Slc17a6 (solute carrier family 17 (sodium-dependent inorganic phosphate cotransporter), member 6)
- Snrk (SNF related kinase)
- Snx5 (sorting nexin 5)
- Sorbs2 (sorbin and SH3 domain containing 2)
- Sp4 (trans-acting transcription factor 4)
- Stk38l (serine/threonine kinase 38 like)
- Stxbp5l (syntaxin binding protein 5-like)
- Tanc2 (tetratricopeptide repeat, ankyrin repeat and coiled-coil containing 2)
- Tapt1 (transmembrane anterior posterior transformation 1)
- Tesk2 (testis-specific kinase 2)
- Thsd7a (thrombospondin, type I, domain containing 7A)
- Tnik (TRAF2 and NCK interacting kinase)
- Tox3 (TOX high mobility group box family member 3)
- Ube3a (ubiquitin protein ligase E3A)
- Zbtb18 (zinc finger and BTB domain containing 18)
- Zbtb7a (zinc finger and BTB domain containing 7a)
- Zcchc2 (zinc finger, CCHC domain containing 2)
- Zfhx4 (zinc finger homeodomain 4)

Predicted targets whose best site is 7mer-m8 (516):
3222401L13Rik, 6030458C11Rik, 6430571L13Rik, Aak1, Abca1, Acbd5, Acvr1c, Adam9, Adamts18, Aebp2, Agfg2, Akap6, Aktip, Alkbh5, Alx4, Anapc16, Ank2, Ankfn1, Ankrd13c, Ankrd17, Ankrd52, Ano6, Apbb2, App, Arel1,
Arhgap31, Arhgap4, Arhgef10, Arhgef4, Arhgef7, Arid4a, Arid4b, Arih1, Arl4c, Armc8, Asxl3, Atad2, Ate1, Atg7, Atp11c, Atp2b2, Atxn1, Bahd1, Bambi, BC037034, Bcl11b, Bcl2l11, Bdkrb2, Bend4, Bhlha9,
Bicc1, Brms1l, C2cd2, Cadm2, Camk2n1, Camta1, Camta2, Capza1, Carnmt1, Cc2d1a, Ccdc88c, Ccnd1, Ccnd2, Ccnj, Cd226, Cdca7, Cdh20, Cdk19, Cds2, Cecr2, Cers6, Cfl2, Chn2, Cirbp, Clip4,
Clock, Col17a1, Col23a1, Commd1b, Coro2b, Cplx2, Creb5, Crebrf, Crim1, Crk, Crot, Crtc2, Csnk2a1, Ctsa, Cttnbp2nl, Cul3, Cyb561d1, Cyfip2, Cyp26b1, Daglb, Dazap2, Dcp2, Dctn4, Dcun1d1, Ddhd1,
Dennd5b, Derl2, Dgke, Dhx40, Dnai4, Dnaja2, Dnajc27, Dpp3, Dpysl5, Drd1, Dsn1, Dusp2, Dyrk2, E2f5, Ect2, Eeig1, Elf4, Elk4, Eloa, Elovl6, Emsy, Entrep2, Epas1, Epc2, Epha7,
Eri1, Erich3, Ero1b, Esr1, Etv1, Exph5, Ezh1, Fam13c, Fam168a, Fam219b, Fbxo10, Fbxo11, Fbxo41, Fem1c, Fgd4, Fgd5, Flt1, Fndc3a, Foxj2, Foxl2, Foxn4, Foxp1, Frk, Frmd4a, Fsd1l,
Fyco1, Fzd3, Gabpb1, Gabrb1, Gigyf1, Ginm1, Glis3, Gm13090, Gm5819, Gnal, Gnb5, Gpc6, Gpr137c, Gpr146, Gpr6, Grhl2, Hapstr1, Hdac4, Hip1, Hlf, Hnrnpa2b1, Hs3st4, Iars2, Igf2bp1, Il1rapl1,
Inhba, Inhbb, Inhbc, Ino80, Ip6k1, Ipo7, Iqsec1, Irf2bp2, Irf9, Ism2, Itfg1, Itgb8, Jazf1, Josd1, Jpt1, Kansl1, Kat2b, Kcnb1, Kcnh5, Kif13a, Kif26b, Kif3b, Kirrel1, Klf12, Klf3,
Klhl18, Klhl28, Klhl3, Kmt2c, Kmt5b, Kpna2, Kpna2rt, Lama3, Lcor, Lef1, Lhx6, Lhx8, Lif, Lmo3, Lrp4, Lrp8, Ltap1, Luc7l2, Lypd6, Magi3, Mal2, Maml1, Map3k1, Map3k11, Map3k14,
Map3k2, Mapk9, Marchf11, Marchf8, Mast3, Mbnl2, Mcl1, Med12l, Med28, Mef2c, Metap1, Mex3a, Mfap3l, Mfn1, Mfn2, Mical3, Mier3, Mims1, Mink1, Mixl1, Mknk2, Mkrn1, Mllt6, Mmaa, Mmp24,
Mospd2, Mrps25, Msantd3, Msl1, Mterf4, Mtmr3, Musk, Mxd3, Mxi1, Mycn, Myo9a, Myt1l, Nalf2, Napepld, Nek9, Nelfe, Neurod1, Neurod6, Nfatc3, Nhsl3, Nme1-nme2, Nme2, Nnat, Npas3, Nr2c1,
Nr2c2, Nr4a2, Nr4a3, Ntn4, Onecut1, Opcml, Orc4, Ormdl3, Osbpl5, Osbpl8, Ostm1, Otud6b, Oxr1, Pak3, Pak5, Pan3, Pank3, Papola, Parp6, Pbx3, Pcdh7, Pcdha10, Pcgf5, Peak1, Pfkp,
Pfn2, Pgbd5, Phactr4, Phc3, Phf6, Phlpp2, Phyhipl, Pik3r3, Pip4k2a, Pkn2, Pla2r1, Plag1, Plagl2, Plekha3, Plekhm1, Plxdc2, Plxna1, Pole3, Polk, Polq, Pou2f1, Pou6f1, Ppargc1b, Ppp1r2, Ppp3r1,
Ppp6c, Prdm16, Prr16, Prrg1, Prrx1, Psmd2, Ptpn21, Ptprb, Ptprd, Purb, Pxylp1, Qser1, Qtman, Rab11fip1, Rab11fip5, Rab22a, Rab6a, Rab7, Rabep1, Rabgap1, Rad23b, Rapgefl1, Rassf2, Rb1cc1, Rbbp7,
Rbl1, Rbm26, Rell1, Reps2, Rest, Retreg3, Rgl1, Rgma, Rgmb, Rgs17, Rnf150, Rnf38, Rnf6, Rock2, Rora, Rps6ka1, Rps6ka5, Rragd, Rs1, Rsbn1, Rsf1, Rsrc2, Rtn4, Rubcn, Runx1,
Samd12, Satb1, Sbf1, Scn5a, Scrt2, Sec62, Senp1, Shc4, Sik1, Sipa1l3, Sirpa, Skor1, Slain2, Slc16a12, Slc16a9, Slc22a23, Slc25a27, Slc25a40, Slc2a4, Slc40a1, Slc49a4, Slc67a2, Slc6a9, Slc9a7, Slitrk3,
Smad2, Smtnl2, Snx21, Snx30, Snx8, Sp9, Srcin1, Srsf12, Ss18l1, Ssx2ip, St3gal1, St8sia2, St8sia3, Suco, Syap1, Synrg, Syt10, Taf1d, Tal1, Tardbp, Tbc1d20, Tbc1d8b, Tbcel, Tcf20, Tent5c,
Tet1, Tet2, Tet3, Tgfbrap1, Tiam1, Tlcd3a, Tle4, Tmcc1, Tmem123, Tmem170b, Tmem260, Tmub2, Tnfaip1, Tnks2, Tnrc6b, Tnrc6c, Tns1, Tor1b, Trhde, Trim2, Trim36, Trim71, Trim8, Trip11, Trir,
Trp53inp1, Trp53inp2, Trpm3, Trpv6, Tshz3, Tslp, Ttc9, Tusc2, Twf1, Txnip, Ube2j1, Ube2q2, Ube2r2, Ube2w, Ubr3, Ubxn2b, Uevld, Ulk1, Unc80, Unk, Unkl, Usp24, Usp42, Usp46, Usp53,
Vegfa, Vldlr, Vsx1, Vwa3b, Wdr26, Wdr37, Wdr45, Wee1, Wfs1, Wnt9b, Ypel2, Ythdf3, Ywhaz, Zbtb11, Zbtb20, Zbtb37, Zbtb43, Zbtb44, Zbtb47, Zbtb6, Zbtb9, Zc3h12c, Zdhhc8, Zdhhc9, Zfp362,
Zfp385a, Zfp398, Zfp46, Zfp512b, Zfp597, Zfp697, Zfp704, Zfp827, Zfp91, Zfp957, Zfpm2, Zfta, Zfyve26, Zkscan1, Zmynd11, Znfx1

Predicted targets whose best site is 8mer (166):
Acer3, Acsl6, Adarb1, Adcy1, Agps, Arhgef17, Arnt2, Asap1, Asf1a, Atf6b, Bcl6, Bloc1s5, Btaf1, Btg1, C87436, Calm1, Cd46, Cdh3, Cdk6, Cdkn1a, Celf2, Cipc, Clptm1l, Cmtm3, Cnot6,
Cnot6l, Ctso, Cux1, Dbr1, Dcaf6, Dcaf7, Dctn1, Dcun1d4, Dffa, Dnaja1, Dock2, Dpp8, Dtnbp1, E2f2, E2f7, Ednrb, Eif4b, Elavl2, Emc3, Entpd7, Epha2, Epha5, Fam168b, Fbxl3, Foxi1,
Foxk1, Gatad2b, Gdf11, Glce, Golga1, Gtf3c2, Hic2, Hif1an, Hipk3, Hnrnpul2, Hs2st1, Ifnlr1, Ikzf2, Ino80d, Irf2, Itgb3, Kcnh7, Kctd16, Klf13, Kmt2a, Kremen1, Lats2, Lefty1, Lefty2, Lgr4,
Lin52, Lrit1, Lrp2, Mbd2, Mettl16, Mga, Mgat5, Micall1, Mkln1, Mpc1, Mtf1, Mtus1, Myrf, Ncoa7, Ndufs4, Necap1, Neto1, Neurod4, Nfia, Nfib, Nfya, Nol7, Noto, Nr2e3, Nufip2,
Oas1a, Oas1g, Olig2, Otc, Pak2, Parp8, Pax5, Pecam1, Pikfyve, Pkp1, Prdm4, Prdm8, Psd3, Ptp4a1, Ptpn4, Pxmp4, Rab11a, Rab9b, Ralgds, Rasal2, Reep3, Rictor, Rnf20, Rpp38, Rps6ka3,
Rsbn1l, Ryr2, Sass6, Scnn1g, Sdc1, Setbp1, Slc17a5, Slc43a2, Slc7a2, Slf1, Smarcc2, Smndc1, Spop, Spryd7, Ssr1, Suv39h1, Syde1, Tax1bp1, Tfap4, Tgfbr2, Tiparp, Tmem64, Tox, Traf4, Ube2b,
Unc5d, Wdr1, Yae1d1, Yod1, Zbtb41, Zbtb5, Zcchc24, Zfp148, Zfp354c, Zfp367, Zfp422, Zfp507, Zfp661, Zfp800, Zfx, Znrf3
